cellular response to abiotic stimulus
Homo sapiens, Harmonizome dataset GO Biological Process Annotations 2015

Any process that results in a change in state or activity of a cell (in terms of movement, secretion, enzyme production, gene expression, etc.) as a result of an abiotic (non-living) stimulus. (Gene Ontology, GO_0071214)

Link: http://amigo.geneontology.org/amigo/term/GO:0071214
Set type: biological process

Genes (236):
BLM ADIRF DDX3X MDM2 CDC25A PPID BMP6 MYLK HYAL3 PKD1L3 ARHGEF2 EEF1D MYO6 GTF2H5 GUCY2F INTS7 NET1 NMT2 METAP2 N4BP1 TMEM161A CNN2 CHP1 MYD88 MME
NEUROD2 PPEF1 SIRT1 OPN4 HUS1 TSPO TNFRSF1A FNTA SFTPC GRB2 PKD2 CRY2 SFRP1 SNCG WNT10B FAS GNB5 CNGB1 MAP3K1 CAB39 EDNRA REST ACTR5 GUCA1A CASP8
TLR7 BAD CTNNB1 ATR CASP9 CASP5 ATP1A1 MC1R PTPRK CRYAB ANKRD1 USP47 NOX4 COL1A1 GPR68 TLR8 PTGS2 RP1 RGS9BP RPE65 NSMF GRM1 SWI5 TRPM1 TMEM109
SLC2A4 RHBDD1 NEDD4 RHOB WRN YBX3 PCP2 ENG H2AC25 STK39 ASIC1 GNGT1 AURKB TLR4 KCNK4 MAPK14 IGF2 INO80 CERS1 SCX NPPA PBK GPLD1 ASIC2 RAB11FIP5
TSPYL5 MAP3K14 AQP1 RAD1 ASCL1 TLK2 PDE6A NMT1 RUVBL2 INSRR RAD51AP1 CRADD LTBR PRKCQ MAPK8 PALM CHEK1 MAPK3 SFRP2 SERPINB6 AKT1 RHO CASP2 METAP1 SLC6A12
GRK1 MAP2K4 IFI16 XRCC6 TRPV4 GJA1 SCN2A USP28 YAP1 BCL10 BCL2L1 CASP1 TNFRSF8 ATM CLOCK TRIAP1 GSK3B SPIDR NIPBL TLR3 HYAL1 PDE2A SNAI2 NFATC4 GUCA1C
CUL4B IL1B TP53INP1 PTGER4 KCNK18 GUCY2D MFAP4 RELB GNA11 DDB1 TP73 RCVRN SOX9 YY1 STK11 SIPA1 EPO ADSS1 GUCA1B EGFR PRKCA CDKN1A CNGA1 PKD2L1 TLR5
CRIP1 RAD51 ATP1A2 PDE6B DDB2 OXSR1 PIK3R1 CASP8AP2 BAG3 SLC24A1 NFKB1 GNB1 BAX TNFRSF10A HVCN1 ELK1 TP63 HABP4 IL13 PDE6G DDIAS AVPR1A CD40 ECT2 HYAL2
CYBA ADSS2 SLC12A6 BNIP3 MAPK9 CAPN3 AQP2 ITGB1 FIGNL1 EGR1 XPC NOC2L KCNJ2 GNAT1 TNFSF14 AGT SAG TNFRSF10B MGMT XRCC5 NOX1 RAD9A BAK1 MAP3K2 FADD
GADD45A TP53 RAB11B SLC9A1 RCSD1 CRY1 PAX2 RHNO1 RGS9 MYC IRF1
